GPKOW K562
Homo sapiens, ENCODE eCLIP, as collected in the RBP Gene Set Collection v1.0

Content: genes whose RNA carries reproducible eCLIP peaks of the protein in the named cell line

Bound RNAs (716):
E4F1, PTMA, ZNF692, CEP192, NUP133, PRKAB1, GARS1, TMED9, PPP1R12A, PPP6R3, CKAP5, ANKHD1-EIF4EBP3, GGA2, ZNF266, SIN3A, PSMA1, ATP6V1B2, TOP2B, FNDC3B, ELP2, EZH2, NAA15, KANSL1, SLC7A11, AP4B1,
BUB1, NUDT4, CBX4, CLASP2, RNU2-48P, BTAF1, WTAP, U6, MRPL9, C6orf62, GALNT1, DDX42, LTN1, RNF145, USP15, TTC19, ARHGEF12, TMEM39A, CDK17, RNU2-68P, VMP1, BEX4, CNOT1, EIF2A, ARL6IP1,
MORF4L1, ADAMTSL4, MIER1, CDC42, XPR1, ASB3, SF3B1, EIF2S2, HNRNPLL, FLNC, VDAC2, HNRNPD-DT, NUP188, SON, NMD3, SSR3, CAPZA2, TSC22D2, RNU6-45P, NVL, GOLGA2, UBR5, RBM28, RPS15A, ARRDC3,
RBMX, KMT2C, ZFP91-CNTF, LRIG2, DHX9, WSB1, TCERG1, DDX6, ZFR, DHX36, CTTN, TRRAP, PSRC1, CEP295, NAE1, FMC1-LUC7L2, SCAF4, NEMF, ZFP91, ARL4A, POGZ, KMT2E, MARCHF7, PDCD6IP, PSME4,
DDX5, RPS26, CREB3L2, GSE1, RAD51, G3BP2, PPP4R1, PPP1R10, ORC4, HDAC6, BUD31, REPIN1, HSD17B11, CCT5, DENND5A, FBXO11, HP1BP3, SEC31A, PELP1, SRSF11, UBAP2L, DCAF8, RBM6, WAC, CCNL1,
SAT1, NDC80, FUBP1, GTPBP4, AFDN, ATP1B3, PIK3CB, ENO1, RNU2-36P, PHTF2, PTPN12, SRRM1, MXD1, DYNC2I1, KPNB1, C2orf42, UBXN4, DDX46, SARNP, EIF4H, OSBPL9, NABP1, ERO1B, ARMH4, SNHG12,
NUP98, PHIP, C1orf159, DARS1, OGA, RAB3GAP1, SCART1, EIF4G2, ANXA7, RNU6-36P, TIMP4, RPL23A, EIF3E, DAGLB, HYCC1, YES1, ENSA, UQCRC2, SMC3, LINC00910, RBM17, COG7, ARHGAP12, H4C8, POLR2B,
P4HA1, RBM3, SORT1, PIM1, FCGR2A, SETD2, GATAD1, STIL, PICALM, SNRPG, GFPT1, DYRK3, MTA2, SRSF6, MED1, BCL2L2-PABPN1, MED28, RAB5A, HSP90B1, FUS, RAP1B, SNHG16, TBC1D31, CYRIB, RPL13,
MTX2, MTF2, MACF1, FBXO38, PPP1R15A, RNU6-2, MYL6, KHSRP, P3H1, MIR126, MYLIP, TRA2B, FTH1, STT3A, FAR1, VPS13D, NOC3L, MIR3064, CHD4, MACROH2A1, SETD5, ESS2, TTC14, NDUFS2, RNU2-61P,
SRSF3, ABCC4, HDAC8, ANKHD1, RNU6-4P, SPC24, ANP32B, HACD3, TOP1, ARID4B, SNORD3B-1, RPL37, KLF6, ERLEC1, DLG1, RABGGTB, ITCH, SLC11A2, CD2AP, RBM25, UBE2L3, ATL2, MYSM1, NPEPPS, LIG1,
NKTR, ATF2, NUP153, PIM3, CHD9, VWDE, CHMP4B, GATA2, PPP1CC, DPH7, RNA5SP259, RAB2A, RNU2-37P, HNRNPK, NFATC2IP, GPI, GTPBP2, KPNA4, FDFT1, EEF1A1, HSF2, TPP2, SRPK1, BTF3L4, EIF3J,
RRP1, SLC43A3, DIP2A, ALDOA, HERPUD1, JPT1, KIAA1191, NAP1L4, TRIM24, TPM4, MICALL2, NAA40, HERC1, CCDC102B, VAPA, AURKB, HNRNPA3, TRMT11, XBP1, RNU6-9, ISYNA1, UHMK1, CDK1, ZYG11A, DUT,
VSIG10L, CS, IDH1, PGK1, TCF25, SQLE, PPP4R3A, LTBP4, HSPA9, RHAG, CTH, KDM3A, CD69, KDELR2, SF1, H2AC6, ZYX, DMXL1, H3-3A, KIFC1, DLD, UBE3C, RNF24, SLC38A2, ATP6V0A1,
LBR, ATXN2L, ZMYM4, RBM39, BRWD1, CENPC, PUM1, TPR, XPOT, TRIM27, PSMC6, ATG4B, MORC3, PPAT, KCTD3, CCND3, ABCB10, YTHDF1, VEGFA, LAS1L, HBP1, LARS1, POLE, RNU2-29P, ANKRD10,
BIRC6, GAS5, MGME1, MSH6, GARS1-DT, BCOR, YTHDC1, LUC7L2, OXSR1, HINT1, TLK1, CIRBP, DGCR2, SIRAL2, KHDC4, TXNRD1, SUCO, GPR107, USP34, TMSB4X, COPB2, ATP6V0B, DPY19L4, TRA2A, CHD2,
SMC4, PLK4, EIF5B, MYL6B, RC3H1, RN7SKP163, RNU6-46P, MAP4K4, NAA25, SLC2A3, MSMO1, CEP43, RNA5SP444, BCLAF1, GLO1, PRPF38B, WDR74, TMA16, RPS7, FAM13A, POLA1, PNN, TFDP2, B2M, RNU2-4P,
HJURP, BAZ1B, RASA1, MED10, H2AZ1, SRSF4, PTP4A2, NOL7, TAF15, METAP2, DNAJC7, APLP2, TFG, LINC02754, HIRA, REV1, GRIPAP1, UBR4, CDC37, PRMT1, USP14, IRF2BP2, HNRNPH3, ESYT2, SSX2IP,
NHSL2, SLC39A7, SRP14, EIF3B, ACTR3, SREBF2, CARS1, HSP90AA1, KDM2A, NELFCD, USP6NL, ATP5F1B, STAM, EGFL7, THOC2, HMGN1, AGAP3, FANCD2, KDM1A, FRYL, ADAM10, SNRPA1, NBAS, RCOR3, NUP54,
IPO11, CLASRP, SUN1, CSE1L, NDUFV2, CUL5, PDAP1, OTUD3, NDUFB2, PTGES3, DCP2, UBE2Q2, DTL, SEC61A1, CRYZL1, RAF1, DESI2, DDX1, MCM3AP, NARS1, NMT1, XPO5, SRPK2, PABPN1, TMBIM6,
CHD1L, MED15, WDR55, TNFRSF10B, RABGAP1L, RICTOR, SNHG3, SMCHD1, FDPS, RCC1, RUVBL1, TRIM41, FBH1, RNU6-39P, SMARCC1, TSLIG3B, RBM5, STXBP5, PTK2, RSL24D1, SF3B3, SLC1A5, KIF23, SAFB2, CERS2,
PTMS, GNL3, PRRC2A, PYCR2, ECPAS, EPRS1, EWSR1, CHCHD2, FLCN, RAB14, RNF216, CCNT2, COXFA4, NOP58, RHEB, EIF3D, ACRBP, ACAP2, PRRC2C, MAP3K7, PRP4K, AKAP8L, TFRC, HLTF, SOX2-OT,
IGF2BP1, HSP90AB2P, DDIT4, STRIP2, XPO1, ATP11B, NUP205, PRPF40A, MSH5, NCOR1, CKAP2, YTHDF3, PLCD1, NET1, MOB1B, UGCG, NASP, EZR, KTN1, RPS24, AKAP10, CIRSR, ACSS2, NCAPG2, TNPO1,
ANP32E, ZNF207, NDC1, RBM27, GLUL, IARS1, CEP152, RNF213, THAP9-AS1, TMUB1, GOLGA4, ANAPC5, SRSF10, ABHD5, RBBP5, SLC37A3, PCBP2, SNRNP40, STXBP2, TNRC6A, MCM5, ZNF281, SUPT5H, CCAR1, SNHG15,
MKLN1, DDX3X, ATAD5, PDK1, PSMC2, DENND4C, HNRNPU, RNU6-7, RNA5SP450, IFRD1, HMGCR, ZNF326, RN7SKP148, ENO2, NSUN2, UIMC1, GRK2, MATR3, PDCD10, LRBA, TOP2A, PSMA3-AS1, SLC16A1, SLC4A2, GPCPD1,
ADAM17, CHAC1, CAPRIN1, VIRMA, LEPROT, RSRC2, TAF1D, HSPA5, SNX9, CAPN2, SRSF5, MAP4K3, CSNK1A1, RFC2, MINDY2, SND1, GART, MSH5-SAPCD1, TARS1, SLC71A1, ZNF536, HNRNPDL, GCLM, DNAJB6, KMT5A,
MCM3, EIF2AK1, AFF4, ZNF83, CYP51A1, LUC7L3, SREK1, FRRS1, SLC3A2, CDK9, TOMM20, RFWD3, RNU6-6P, ANXA1, ZFC3H1, DBF4, C22orf39, ANTXR2, PHF19, CCNH, BAG6, PRRC2B, MPHOSPH9, EIF2B5, AMFR,
BRD2, NOL8, HNRNPM, IPO9, BPTF, TXNIP, CHASERR, FAM91A1, SYCP2L, U2SURP, MARK3, FZD3, CXXC5, ANP32A, YME1L1, FAM178B, ECT2, SLC25A3, SRSF2, RPS27, PRPF39, STRN3, CAMSAP1, CLK1, ATP2A2,
WDR43, TIA1, SRRM2, ARID1A, RPL3, RIF1, RNU2-2, NOL11, PRRC1, USP48, ILK, RUSF1, USP20, H3-3B, PTCD3, HDAC1, LEPR, RANBP1, FAM133B, CALR, ARIH2, PPIG, ZNF775, SENP5, DDX17,
CD164, ZMYM3, NCKAP1, ATP5PO, MARS1, CCT8, WDR26, MRPS5, USP24, RAN, HBS1L, MYO1D, GSK3A, KDM6A, PNP, MAPK1
